# NAD+ biosynthetic process via the salvage pathway

Organism: Candida albicans SC5314
Source: Gene Ontology annotations
Aspect: biological process
Evidence codes: IBA biological aspect of ancestor

The chemical reactions and pathways resulting in the formation of nicotinamide-adenine dinucleotide (NAD+) from vitamin B3 derivatives (including nicotinic acid (NA) and nicotinamide (NAM)), beta-nicotinamide D-ribonucleotide (NMN), nicotinamide riboside (NR) or nicotinate riboside (NAR), without de novo synthesis.

Genes annotated directly: involved in, IBA (4):
CAALFM_C113270WA, NPT1, PNP1, CAALFM_CR00350WA

Identifier: GO:0034355
Synonyms: NAD biosynthetic process via the salvage pathway; NAD salvage; NAD salvage pathway
Parent terms: is a NAD+ biosynthetic process; is a pyridine nucleotide salvage; is a purine nucleotide salvage
